Organism: Homo sapiens
Source: Enrichr library BioPlex 2017
Set type: proteins that physically interact with the named protein or belong to its complex
Resource: http://bioplex.hms.harvard.edu/

Genes (23):
AGPAT4, ARFGEF3, ARL6IP5, ATP5F1B, ATP5PB, DYM, EBP, GLMN, GPHRA, HACD2, MPZL1, MT-ATP8, MT-CO1, REEP6, RNF13, SC5D, SLC25A17, SLC61A1, SLC7A2, SYNGR2, TMEM97, XPO6, YIPF3

Set: VIPR1
